circadian rhythm
Bos taurus, Gene Ontology annotations

Any biological process in an organism that recurs with a regularity of approximately 24 hours.

Identifier: GO:0007623
Synonyms: circadian process
Parent terms: is a rhythmic process
Child terms with annotated genes: circadian regulation of gene expression (43); circadian behavior (14); circadian temperature homeostasis (3); circadian regulation of translation (2)
Aspect: biological process
Evidence codes: IBA biological aspect of ancestor; IEA electronic annotation; ISA sequence alignment; ISS sequence or structural similarity

Genes annotated directly (8):
- ASS1 (argininosuccinate synthase 1): involved in, IEA; ISS
- BHLHE40 (basic helix-loop-helix family member e40): involved in, ISS; IEA
- CREB1 (cAMP responsive element binding protein 1): involved in, ISS
- IMPDH2 (inosine monophosphate dehydrogenase 2): involved in, IEA; ISS
- KCNMA1 (potassium calcium-activated channel subfamily M alpha 1): involved in, ISA PMID:8973172
- NFIL3 (nuclear factor, interleukin 3 regulated): involved in, IEA; IBA
- SUV39H1 (SUV39H1 histone lysine methyltransferase): involved in, IEA; ISS
- SUV39H2 (SUV39H2 histone lysine methyltransferase): involved in, ISS

Genes annotated directly: involved in, IEA (30):
ID3, ID2, SCN11A, HDAC1, IGF1, EP300, NTRK1, NTRK2, MTTP, SIRT1, NOCT, ATF5, NRIP1, HTR7, KLF9, TOP1, GSK3B, PROX1, NDUFA9, TIMELESS, NR0B2, BHLHE41, BMAL1, NGFR, NCOA2,
SCN10A, SREBF1, THRAP3, PER1, LGR4

Genes annotated directly: involved in, IBA (4):
RBM4 PROKR1 PROKR2 AANAT

Further genes annotated to more specific terms (39):
- RAI1 (retinoic acid induced 1)
- PER2 (period circadian regulator 2)
- ATF4 (activating transcription factor 4)
- NR1D1 (nuclear receptor subfamily 1 group D member 1)
- TP53 (tumor protein p53)
- CARTPT (CART prepropeptide)
- TNFRSF11A (TNF receptor superfamily member 11a)
- PRMT5 (protein arginine methyltransferase 5)
- HDAC3 (histone deacetylase 3)
- GFPT1 (glutamine--fructose-6-phosphate transaminase 1)
- PPP1CC (protein phosphatase 1 catalytic subunit gamma)
- BTBD9 (BTB domain containing 9)
- CIART (circadian associated repressor of transcription)
- PPP1CB (protein phosphatase 1 catalytic subunit beta)
- NPAS2 (neuronal PAS domain protein 2)
- HCRTR2 (hypocretin receptor 2)
- CRY2 (cryptochrome circadian regulator 2)
- KDM2A (lysine demethylase 2A)
- PML (PML nuclear body scaffold)
- HNRNPD (heterogeneous nuclear ribonucleoprotein D)
- CAVIN3 (caveolae associated protein 3)
- C1H3orf70 (chromosome 1 C3orf70 homolog)
- PPARGC1A (PPARG coactivator 1 alpha)
- CSNK1D (casein kinase 1 delta)
- BLOC1S6 (biogenesis of lysosomal organelles complex 1 subunit 6)
- KMT2A (lysine methyltransferase 2A)
- PPP1CA (protein phosphatase 1 catalytic subunit alpha)
- MYCBP2 (MYC binding protein 2)
- GPR176 (G protein-coupled receptor 176)
- PLN (phospholamban)
- OGT (O-linked N-acetylglucosamine (GlcNAc) transferase)
- USP2 (ubiquitin specific peptidase 2)
- CRY1 (cryptochrome circadian regulator 1)
- CLOCK (clock circadian regulator)
- KDM8 (lysine demethylase 8)
- NUDT12 (nudix hydrolase 12)
- EGR1 (early growth response 1)
- GPR157 (G protein-coupled receptor 157)
- NAMPT (nicotinamide phosphoribosyltransferase)
